Organism: Homo sapiens
Source: miEAA, miRTarBase mature

microRNAs (18):
- hsa-let-7a-5p
- hsa-miR-151a-5p
- hsa-miR-1915-3p
- hsa-miR-1976
- hsa-miR-3157-5p
- hsa-miR-320a-3p
- hsa-miR-3622a-3p
- hsa-miR-3622b-3p
- hsa-miR-4279
- hsa-miR-4691-3p
- hsa-miR-4722-3p
- hsa-miR-4726-3p
- hsa-miR-498-5p
- hsa-miR-6727-3p
- hsa-miR-6747-3p
- hsa-miR-6764-5p
- hsa-miR-6840-3p
- hsa-miR-98-5p

microRNA set: GPN1
